Organism: Caenorhabditis elegans
Source: WormEnrichr library GO Molecular Function AutoRIF
Set type: genes linked to the term through PubMed papers that mention both

Genes (11):
- fem-3 (Sex-determination protein fem-3)
- gld-3 (Defective in germ line development protein 3)
- ccf-1 (CCR4-NOT transcription complex subunit 7)
- F15E6.3 (Glycine-rich cell wall structural protein)
- ego-2 (BRO1 domain-containing protein)
- rnp-8 (RRM domain-containing protein)
- gld-4 (Poly(A) RNA polymerase gld-4)
- gld-1 (Female germline-specific tumor suppressor gld-1)
- gld-2 (Poly(A) RNA polymerase gld-2;polynucleotide adenylyltransferase)
- ccr-4 (poly(A)-specific ribonuclease)
- cye-1 (G1/S-specific cyclin-E)

Gene list: adenylyltransferase activity (GO:0070566)
